Organism: Mus musculus
Source: miEAA, miRTarBase mature

microRNAs (23):
- mmu-miR-1195
- mmu-miR-1199-5p
- mmu-miR-146a-5p
- mmu-miR-146b-5p
- mmu-miR-155-5p
- mmu-miR-1946a
- mmu-miR-1946b
- mmu-miR-298-5p
- mmu-miR-3088-3p
- mmu-miR-3089-5p
- mmu-miR-338-3p
- mmu-miR-34a-5p
- mmu-miR-34b-5p
- mmu-miR-34c-5p
- mmu-miR-433-3p
- mmu-miR-449a-5p
- mmu-miR-449b
- mmu-miR-449c-5p
- mmu-miR-546
- mmu-miR-704
- mmu-miR-709
- mmu-miR-743a-3p
- mmu-miR-743b-3p

microRNA set: Sgk3
